ZNF574 (zinc finger protein 574)
Homo sapiens, ChEA3 tissue library, fibroblast

Content: genes co-expressed with the factor in samples of this tissue

Co-expressed genes (300):
PUF60 MRPS34 TMEM54 COPE NCBP2AS2 ANTKMT PPP4C SLC39A3 PFN1 FADD HYAL2 CYC1 CHMP2A WDR18 FARSA ARL2 GRHPR RBM14 SMARCB1 HSPBP1 SLC35A4 NUBP2 IER2 RNF26 IST1
PNMA1 NT5C SLC35A2 RP11-599B13.6 GPS1 TBCB RP11-611O2.2 NAPRT RNPS1 EIF5A LTAP1 TMEM147 TMEM160 EGLN2 GRWD1 ZNF593 ADRM1 SLC25A39 AHSA1 PPP1CA PRELID1 MIF RP11-585K6.2 DEDD2 ARMC6
RCE1 TSSC4 CHMP7 RAC1P5 HSF1 NT5DC2 SNRPB GFUS SIGMAR1 YIF1B EMC6 RPS15 CHLSN NPW WDR1 HMGN2P32 SCAND1 RPL38P3 MLF2 NHERF1 AKIRIN1 SIRT6 ADISSP LYPLA2 POLB
MRPL4 HGH1 TEAD4 RP1-15D7.1 C1QBP AC096649.1 NR2F6 PSMD4 PLAC1 RPL32P9 PIN1 RP11-742D12.1 FPGS SGTA BSG RP11-302F12.1 KTI12 TNFRSF12A CTB-31N19.4 SIVA1 TUBB4B FAM174C AC087499.9 RPL32P28 MRPS2
SLC38A5 IMP3 SPNS1 SLC75A1 TBL3 RTKN THOC3 RP11-311D14.1 ZDHHC16 ZNHIT2 CCT7 TCN2 MAF1 ADAT3 EIF4A3 ELOF1 RUVBL2 MIIP RTL8C SHARPIN BAAT REEP4 THOC6 SDHAF1 PGS1
GUK1 CCDC85B BORCS6 PGA4 NAXE MPG UQCRC1 DYNC2I2 LMAN2 TRIM11 TRAP1 ZC3H3 CTD-2313N18.7 PPIAP15 HNRNPA1P74 YIF1A LAMTOR4 MRPL38 DOHH PRMT1 PUSL1 NTHL1 USP21 DUSP22 CTD-2272G21.2
RPS18P1 IGFBP6 GALE PRCC BAD SRM GATB SHISA5 KIF22 RRP1 NOC4L CTD-2021K4.1 KLK1 POLD2 MLST8 RNF5 ACOT7 STX10 DDX39A MRPL37 METTL26 TSPO YDJC MRPL58 PGLS
RBM42 RPL12P26 MRPL12 ARF1 POLDIP2 WNT16 TSEN34 RP11-108K3.5 MUL1 PPTC7 RP5-849H19.2 CLTA AVPI1 PPP2R1A PEPD DNPH1 ATP5F1D MRPL28 SLC25A1 DGCR6L DCXR SSNA1 G6PC3 CLIC1 PANK4
RNF4 MTMR14 ARRDC1 USP39 WDR24 CPNE1 MTRNR2L12 TPST2 MCRS1 SF3B4 MAP1S MYDGF RNF126 AURKAIP1 YJU2 BCL2L12 RAB34 STIP1 NUP93 SERTAD3 NDUFS8 CCDC124 INPP1 SDF2L1 AKR7A2
ATP6AP1 JPT1 CS RP11-493G17.4 FHL3 SPSB2 ATP13A1 MTCH1 ZNF408 RPL8 HDHD5 ATP5F1B HMG20B TAGLN2 DUS3L RP11-553E24.1 INAFM1 CCDC12 ZNF511 RP11-159H10.1 RP5-828K20.1 NDUFB7 SIGIRR EWSR1 FASTK
TMED1 ELOVL1 UBE2J2 RPL23AP91 AATF CD9 UBE2Q2P4Y UBE2Q2P5Y MRPS26 HSPB8 NMB GSTP1 MAEA AUP1 KLHDC3 SNRPA NRBP1 NDUFB10 CST3 TRABD EXOSC4 COX8A RUVBL1 CHMP1A CHERP
ATG4D NHP2 DDX6P2 GPAA1 GALNS PSMB1 RP11-91K8.2 AC004461.4 YWHAQ MINPP1 RPS26P13 RP11-255I10.1 TP53I13 PSMC4 RAB11B PIGT UBB APRT APEH DDX28 PSMC3 EIF6 TLE1 AAMP DDX49
